Organism: Homo sapiens
Source: Enrichr library TargetScan microRNA 2017
Set type: predicted targets of a microRNA
Resource: http://www.targetscan.org/

Genes (438):
MBL2, APBB2, AMACR, UVSSA, CHST3, ASTN1, TMEM53, HPCAL1, ARPIN-AP3S2, LPP, TSPAN9, CALN1, FARP1, STK16, STXBP1, PANK4, FMN1, MOB1B, PPM1B, TRAF3IP2, PRKCG, ANKRD36B, TLCD2, EFNB2, RNF150,
PRPF19, RPS6KA2, HNRNPA3, APOBEC3B, NOS3, MAPT, CCN2, NWD2, TFEC, CILP2, GLRX5, CHIT1, DHCR24, ZNF385B, KCTD18, CPD, INPP5E, FBXW5, TRPC6, GRIN3A, ZNF587, RXRA, RAC2, ANKH, PDZRN3,
NT5M, SRPRA, CDIN1, CHD3, ATP2A2, LAGE3, LRRC8D, KIF3C, NFAT5, JRK, PTPRO, ZNF787, PRH2, ZBED4, SMG7, CYSRT1, CES2, BCLAF1, KIAA1549, TMEM123, CFAP300, CNGA3, IRF4, TDRKH, DPP6,
OTUD3, SLC2A4RG, APLP2, DNAJB6, NCAPG, MRPS25, TCEANC2, MNX1, EDN1, TCTN3, IL20RA, COG6, KCNK5, TNFAIP2, TRERF1, NEURL1B, ZNF275, STARD13, C1GALT1, POLI, LINC02694, HCN3, SELENOW, ADAMTS19, CTDSP1,
CHRNA5, ELAVL2, RFLNA, SEC14L2, PECAM1, SCARB1, SSMEM1, AP1S2, FN1, MTHFD1L, STN1, EXOC2, GCNT2, EPB41, USP9X, TSPAN14, RANBP9, CYP20A1, RALGPS2, TAGLN2, CALM1, ZNF445, TRIM27, RBBP9, FAM43B,
TRIM14, CPSF7, UST, KCNS1, SH3TC2, SMPD4, PPP2R2A, PPP1R3B, SCO1, JCAD, SLC26A1, TNFRSF19, RRP36, GATA3, MLH3, LDOC1, SRXN1, UBL3, ZNF317, NPTX1, ST3GAL2, GNPNAT1, SHE, FUT2, ENAH,
SHANK3, RPL27A, ZMYM2, ZNF555, NUP58, ZNF185, P4HB, NT5C3A, GEMIN7, NOL6, ALG10B, PLEKHS1, PMEPA1, CD3E, SEC14L5, NR2C2, SAFB, NCOR2, STXBP6, CLDN11, HEATR6, SIX2, SLC35E1, BMPR2, LMTK2,
TMPO, NCOR1, MGAT4A, ZNF417, UBTF, ZNF516, AP3S2, PDGFRA, EPHX2, PRDM16, TMEM139, FGF20, ATP8B1, GFOD1, TPCN1, MAGEL2, MKLN1, DESI2, IRF1, COL5A1, CPPED1, CNN2, SLC30A7, STRN, NXPH3,
NRL, ZEB1, STK4, TOR1AIP2, S1PR2, PAK2, GARIN6, PSME3IP1, XG, TET2, DNAJC25, MFAP3, PPTC7, ATP2B2, ABCA1, IL5RA, GDNF, ZNF607, HFE, UBE4B, APOBEC3A, RBM19, CNPY2, MDM4, SREK1IP1,
HOOK2, SATB1, SPATA2, SGSM1, TXNDC5, ATP6V0A1, SETD3, SMARCD1, ENPP6, RAB11FIP4, TECRL, ERCC3, PTPN14, SYT4, VTCN1, FREM2, ZNF177, HCFC1, ZCCHC24, SEMA3A, MAP3K1, NT5DC3, KRABD5, FBRS, MARCHF3,
TRPM3, KLHL17, SPSB2, PIK3R1, MESD, SCN8A, SHPK, CRACR2B, CTSC, FAM53B, DCTN1, PLIN4, RGN, CLDN15, TMEM135, GATD1, SASH1, AMER1, SHFL, WIPI1, ZNF805, C3orf18, S1PR3, DUS4L, ADD3,
MANBAL, CNOT6L, FBXO34, DCANP1, PLEKHG2, GPR107, C1QTNF6, VCAN, ZNF559-ZNF177, ZNF865, FRS2, BTBD7, NPAT, NBR1, PDPN, TMEM38B, ATXN3L, SPG7, NRXN3, PLEKHG4B, ANKRD33B, ATP8A1, PTPRN2, ATP11B, PROM1,
SEMA5A, DLGAP1, SYNJ2BP, SHROOM2, RINL, UBR7, CNNM2, ZNF253, PURB, DENR, SFTPB, TNRC6A, ADNP2, MAP2K4, NSL1, TMEM132B, SLC35E2B, UBN2, CRLF3, TXLNG, CCDC50, RER1, CLASP1, SORCS2, SCRT1,
RNPS1, DUSP7, GPR173, PCDH11X, BEND4, DNAJC16, ITCH, CASK, ADGRA1, PLEKHM3, USF3, PCYT1B, FPGS, NANOS2, PDK3, CLPTM1, CNBP, LST1, UBE2QL1, NAV2, GSK3A, HEYL, PDZRN4, ATXN1, IGF2BP1,
KDR, ZXDC, CDH13, SVOP, TNPO3, PARP11, IL2RA, IGLON5, GSPT1, AMDHD1, SCAMP4, CWF19L2, MAGI2, MBNL3, KMT2A, NR2F2, FXR2, ZNF649, RNF40, NUSAP1, CDKN1C, SERINC5, MYO3A, TIMP3, KLF6,
TADA2B, ZNF670, SPRY3, USP42, CPXM2, EPN3, ZCCHC14, ANKRD23, ATCAY, PAX6, ZKSCAN1, TOR1A, WT1, CRKL, KNCN, RAB22A, SYT13, H2AJ, SPON1, NR2E3, CRLS1, MCTS1, EDNRB, ADCY9, POU4F2,
SIGLEC14, SIRT1, MID2, BEND3, SLC35E2A, SLC7A1, SPATA18, NKTR, TMEM248, GAP43, DNMT1, SERP2, RUSF1, OPRK1, MVB12B, ST6GAL2, SLC49A4, JMJD6, PLD2, VTI1A, PEX2, SLC39A3, HPSE, PAG1, HIC2,
MMAB, EEIG2, CEP350, SOS2, ADGRG1, S100B, PROCR, SPTBN2, SNX1, TMC7, SPATS2L, MORC3, ZNF284

Gene list: hsa-miR-887
